Mowat-Wilson syndrome
Homo sapiens, Enrichr library Rare Diseases GeneRIF ARCHS4 Predictions

Set type: genes associated with a disease
Resource: https://www.ncbi.nlm.nih.gov/gene/about-generif

Genes (200):
PFN2, BRINP2, SP3, CLASP2, MEF2C, MLLT11, KLF7, DPYSL5, MORC3, DOCK8, HAPSTR1, SLC12A6, TRIM2, ADGRB3, AKNA, DLX1, REEP1, OGA, RICTOR, TLR1, WNK1, APC, BLTP1, TCF4, UTRN,
MAP3K1, ACTL6B, IRAK3, DOCK10, ASCL1, MBD5, EPB41, DLX6, PLXNC1, AOAH, FRY, ARID1B, MARCHF8, PDZRN4, BACH1, VSTM2A, DMXL2, KAT6A, TMEM131L, MAPK10, GRIA1, ZBTB18, ATF7IP, RTN3, MXD1,
VPS13C, RBM5, HERC1, AGTPBP1, BNIP3L, KIDINS220, USP33, VPS13B, EPHA5, RSPRY1, DLX5, TLR4, AP000769.1, DDX60L, CCDC88A, BMP3, SNRK, STK4, MED13L, TUBB2B, RELCH, RBM33, MAP2, USP15, DDX17,
TET2, PJA1, DLX2, ARHGAP26, SMCHD1, ATXN7L3B, DSCAML1, CTSS, RAF1, FXYD6, CR1, RASSF2, MACF1, GNG2, MARF1, BCL11B, ZEB2, NAIP, CFLAR, MYCBP2, KMT2A, IL17RA, CLASP1, RUSC2, FAM110B,
PRDM2, SYNE1, KMT2C, CRMP1, NIBAN1, TMEM154, RAB8B, TLR8, SYNE2, WIPF1, KDM7A, SP9, FRYL, LYN, FNBP1L, UNC79, NLGN3, DENND3, ATM, PELI1, ZNF300, TET3, RNF213, JAKMIP2, LCOR,
TUBA1A, SLC32A1, GPCPD1, ST8SIA5, LRRK2, DOCK2, SPAG9, YLPM1, TUBB2BP1, NREP, SORL1, PTPRJ, NRXN3, GVINP1, MARCHF6, SSH2, OSBPL8, HECA, ZSWIM6, PCNX1, SOX11, CHD2, SETBP1, DDX5, TIGD1,
MPEG1, CELF2, SMG1, PIK3CG, HECTD4, POU3F3, FGD3, MTSS1, ANKRD44, PHF21A, TCP11L2, PTPRC, WDFY3, CEP170, DOCK11, GAB2, AC013264.1, DENND5A, RTN1, PDE1A, FEZ1, MEGF9, BOD1L1, KMT2E, ATAT1,
EP300, CYTH1, LYST, SYNE3, PAK5, NCKAP1L, RIPOR2, CTB-133G6.1, AKAP13, NCOA1, MKRN1, GAD1, MARCHF1, PAG1, RNF169, CYFIP2, TRANK1, NKTR, PGAP1, RESF1, DCX, ZDHHC17, APAF1, PID1, SOX4
